PTP4A1 (Homo sapiens): relations recorded in MSigDB transcription factor motif sets

PTP4A1 has its expression controlled by CREB1; E4F1; HNF1A; JUN; LEF1; LMO2; MAFG; ZEB1.